# CARF (calcium responsive transcription factor)

Organism: Homo sapiens
Source: ChEA3 tissue library, lymphatic
Content: genes co-expressed with the factor in samples of this tissue

Co-expressed genes (300):
RICTOR, ZNF493, TUT4, ZNF431, RFX3, ZNF708, SCAF11, SP4, KPNA5, ZNF382, TBC1D32, CNTRL, TTC14, GABPB2, PRP4K, TRPM7, N4BP2L2, ZNF37BP, RBM26, ASB3, ZNF766, DMTF1, PHIP, PNISR, SHISA9,
MED28, ODF2L, DCAF16, SPG11, RESF1, PDE7A, ZBTB37, ASTN2, ATP9B, WDPCP, KDM5A, ZNF621, MAB21L3, HELB, RPAP2, MIPOL1, DOCK11, ZNF587, VPS13B, SLC16A7, ZFP14, PHC3, ZNF780B, SETDB2, MTRFR,
ZNF26, MPV17L, CCNT2, SMG1, TCEANC2, ZNF264, GON4L, CEP85L, DDX6, ATM, NKTR, ZNF169, OTUD3, AGO3, ESCO1, ATP2B1, ZNF791, CEP97, SON, ZNF559, C6orf163, EPC2, DHX36, ZNF84, ZSCAN30,
EPM2AIP1, MFSD8, NRDE2, STK33, RIF1, ZNF257, FSIP2, MON2, MDM4, DMXL1, ZBTB25, MGA, ABHD18, MYSM1, NSD1, ZBTB44, TMEM182, S100PBP, ZDHHC21, SP3, ANGEL2, SMC5, SF3B1, CENPC, KRABD5,
BICRAL, TLE4, USP34, CTD-2245F17.3, CPSF6, PTAR1, TAS2R4, NIPBL, ZNF549, RSBN1L, WDR5B, PCDHA4, DOP1A, RBM33, PCM1, ARID1B, SMCHD1, TRMT13, LNPEP, PUM2, TRMT10B, ZNF226, GPALPP1, KANSL1, DDX17,
TBC1D8B, TASOR, ZNF397, C8orf44, RIC3, ZNF33A, ORC4, MARCHF1, KDM4C, ZNF678, VPS13C, SLC35E3, CHD9, TSC1, SCAI, ZNF141, RHBDD1, PTCD2, ASH1L, GOSR1, EYS, ZNF644, ARID1A, OFD1, RP11-632K20.7,
FRYL, XPNPEP3, CCDC7, ZNF713, RP11-74M13.4, ZNF347, ICE2, STRBP, ZDHHC15, OGA, TBCK, FAM241A, DOCK8, CEP135, ZNF814, PPP4R3B, ZNF527, ZNF253, VCPIP1, C2CD3, CREBRF, CYSLTR1, CREBZF, MSI2, ZNF655,
CYB5R5, SFT2D2, ATF7IP, RBM15, GLCCI1, STAG2, IRAK4, L2HGDH, ARID4B, ARL17B, ATP8A1, ZNF793, ZNF107, NEDD4, BLOC1S6, BRWD1, CBFA2T2, NAPEPLD, RAD51B, ZC3H8, KMT5B, ZNF776, MRE11, MORC3, GVINP1,
ITSN2, NOPCHAP1, ZNF594, MTX3, RP11-124L9.1, NUFIP2, FAM13B, CYB5R4, BCLAF1, ZNF70, PPM1K, ZNF236, AKAP9, ANKRD36B, ZNF616, ZBTB8B, AGBL2, TMEM45A, ZNF136, JMJD1C, FAM228B, RP11-307A17.2, PDS5B, XRN1, ZNF248,
PARP15, LRRC37A4P, FAM227A, SLC68A2P, UBXN7, CHD1, SLX4IP, OGT, ZNF585B, UBN2, NHLRC3, ELF2, ZNF800, TRDMT1, ZNF441, CDK13, POU2F1, ZNF426, WDR33, ZFC3H1, ZNF506, PDS5A, ZNF737, SMAD2, ZNF546,
RP11-1264N5.1, BPTF, RAD51D, RIPOR2, TTC34, CCDC90B, ZNF207, POLI, THAP5, ZNF585A, GALR1, INO80D, DGKE, UTY, ERBIN, ZNF548, CEP350, KRIT1, KIAA1328, LRRN2, EXOSC6, GUSBP3, SYNRG, CCDC66, RP11-50I19.1,
RABL2B, TNRC6B, ZC3H11D, COA1, SRSF10, MED13, ANKRD36, HERC2P8, ATRX, MBD5, OTULIN, RNPC3, MAP3K2, CCDC30, HP1BP3, RAB3IP, FLVCR1, ZSCAN12, ALMS1, MORC4, BTAF1, ATXN7L1, PCF11, ARID2, RABGAP1L
